Other Creutzfeldt-Jakob disease
Homo sapiens, Enrichr library DisGeNET

Set type: genes associated with a disease
Resource: https://www.disgenet.org

Genes (19):
AHSP, AIF1, BACE1, BMP4, BMP5, CBLL2, CSF2, CTSD, GH1, GPI, HECTD2, LAMC2, MAPT, MUL1, PRKN, PRND, PRNP, RASA2, ZBTB38
